Structure: midline glial cell
Species: Drosophila melanogaster
Database: Alliance of Genome Resources curated wild-type expression
Description: Glial cell that is derived from the mesectoderm (Ito et al., 1995). It is located on or close to the midline of the ventral nerve cord (Ito et al., 1995). At embryonic stage 11, these cells form two populations, an anterior cluster of around 6 cells per neuromere and a posterior cluster of around 4 cells per neuromere (Wheeler et al., 2006). Three of the anterior cells persist into the larval stage, with the rest of the midline glia being lost by apoptosis (Wheeler et al., 2009). In the larva, these cells ensheath the anterior and posterior axon commissures (Ito et al., 1995).
Identifier: FBbt:00001315
Synonyms: AMG; anterior midline glia; MGA; MGM; midline glia; ventral midline glia
Parent terms: is a glial cell; is a mesectodermal derivative
Child terms with annotated genes: larval ventral midline glial cell (74); embryonic posterior midline glial cell (23)

Genes expressed here (93):
- alpha-Cat (alpha Catenin): (embryonic stage 16, RNA in situ) PMID:15501232; (embryonic stage 13, RNA in situ) PMID:15501232; 2 more
- aos (argos): (embryonic stage 13, RNA in situ) PMID:16631157; (embryonic stage 16, RNA in situ) PMID:15501232; 8 more
- Apc2 (Adenomatous polyposis coli 2): (third instar larval stage, immunohistochemistry) PMID:10491393
- apt (apontic): (embryonic stage 16, RNA in situ) PMID:15501232; (embryonic stage 13, RNA in situ) PMID:15501232; 2 more
- arm (armadillo): (embryonic stage 15, immunohistochemistry) PMID:9635189
- bdg (bedraggled): (embryonic stage 16, RNA in situ) PMID:15501232; (embryonic stage 14, RNA in situ) PMID:15501232; 2 more
- bero (belly roll): (third instar larval stage, in situ reporter) PMID:37309249
- Btk (Bruton tyrosine kinase): (prepupal stage, northern) PMID:10330180; (larval stage, northern) PMID:10330180; 1 more
- btl (breathless): (embryonic stage 12, RNA in situ) PMID:1325393; (embryonic stage, in situ reporter) PMID:15282154; 1 more
- Cad74A (Cadherin 74A): (embryonic stage 11, RNA in situ) PMID:16631157
- cas (castor): (embryonic stage, transcript expression) PMID:1418995
- cdi (center divider): (embryonic stage 14, in situ reporter) PMID:10390152; (embryonic stage 16, RNA in situ) PMID:15501232; 18 more
- CG12910 (uncharacterized protein): (embryonic stage 13, RNA in situ) PMID:15501232; (embryonic stage 15, RNA in situ) PMID:15501232; 2 more
- CG31145 (uncharacterized protein): (embryonic stage 16, RNA in situ) PMID:15501232; (embryonic stage 16, RNA in situ) PMID:22900076; 4 more
- CG45263 (uncharacterized protein): (embryonic stage 15, RNA in situ) PMID:15501232; (embryonic stage 16, RNA in situ) PMID:15501232; 2 more
- CG7271 (uncharacterized protein): (embryonic stage 15, RNA in situ) PMID:15501232; (embryonic stage 14, RNA in situ) PMID:15501232; 2 more
- ClC-a (Chloride channel-a): (embryonic stage 16, RNA in situ) PMID:15501232; (embryonic stage 14, RNA in situ) PMID:15501232; 2 more
- comm (commissureless): (embryonic stage 13, RNA in situ) PMID:8785048; (embryonic stage 13, RNA in situ) PMID:15501232; 20 more
- Con (Connectin): (embryonic stage 13, RNA in situ) PMID:15501232; (embryonic stage, immunohistochemistry) PMID:1505024; 3 more
- corn (cornetto): (embryonic stage 15, RNA in situ) PMID:15501232; (embryonic stage 13, RNA in situ) PMID:15501232; 2 more
- ct (cut): (embryonic stage 16, in situ reporter) PMID:23063363
- D (Dichaete): (embryonic stage 13, RNA in situ) PMID:16631157
- Dgk (Diacyl glycerol kinase): (embryonic stage 15, RNA in situ) PMID:15501232; (embryonic stage 16, RNA in situ) PMID:15501232; 2 more
- dve (defective proventriculus): (embryonic stage 16, RNA in situ) PMID:15501232; (embryonic stage 13, RNA in situ) PMID:15501232; 2 more
- Eaat1 (Excitatory amino acid transporter 1): (embryonic stage 17, RNA in situ) PMID:12167405
- Eaat2 (Excitatory amino acid transporter 2): (embryonic stage 17, RNA in situ) PMID:12167405
- Ect3 (Ectoderm-expressed 3): (embryonic stage 16, RNA in situ) PMID:15501232; (embryonic stage 13, RNA in situ) PMID:15501232; 2 more
- Egfr (Epidermal growth factor receptor): (embryonic stage 13, RNA in situ) PMID:15501232; (embryonic stage 14, RNA in situ) PMID:11709188; 10 more
- en (engrailed): (embryonic stage, in situ reporter) PMID:1997208
- Epac (Exchange protein directly activated by cAMP): (embryonic stage 13, RNA in situ) PMID:15501232; (embryonic stage 16, RNA in situ) PMID:15501232; 2 more
- ETHR (ETHR): (embryonic stage 17, RNA in situ) PMID:23010511; (embryonic stage 16, RNA in situ) PMID:23010511
- Fhos (Formin homology 2 domain containing): (dorsal closure stage, RNA in situ) PMID:24553290; (embryonic stage 13, RNA in situ) PMID:15501232; 23 more
- fog (folded gastrulation): (embryonic stage 17, RNA in situ) PMID:17560973; (embryonic stage 16, RNA in situ) PMID:17560973; 2 more
- for (foraging): (third instar larval stage, in situ reporter) PMID:30303018
- Gfrl (Glial cell line-derived neurotrophic family receptor-like): (embryonic stage 13, in situ reporter) PMID:26053861; (embryonic stage 15, in situ reporter) PMID:26053861; 3 more
- glec (gliolectin): (embryonic stage 15, RNA in situ) PMID:15501232; (embryonic stage 13, immunohistochemistry) PMID:8631270; 5 more
- Gli (Gliotactin): (embryonic stage, immunohistochemistry) PMID:7539719; (embryonic stage, in situ reporter) PMID:7539719; 1 more
- goe (gone early): (embryonic stage 14, RNA in situ) PMID:15501232; (embryonic stage 16, RNA in situ) PMID:15501232; 2 more
- Gp150 (Gp150): (embryonic stage 16, in situ reporter) PMID:12324943
- hb (hunchback): (embryonic stage 17, immunohistochemistry) PMID:16631157
- hid (head involution defective): (embryonic stage 17, immunohistochemistry) PMID:11832242; (embryonic stage 15, RNA in situ) PMID:11880355; 2 more
- how (held out wings): (embryonic stage 16, immunohistochemistry) PMID:18984040
- Hsp23 (Heat shock protein 23): (embryonic stage 13, in situ reporter) PMID:14617383; (embryonic stage 15, in situ reporter) PMID:14617383; 10 more
- Ip6k (Inositol hexakisphosphate kinase): (third instar larval stage, in situ reporter)
- ITP (Ion transport peptide): (embryonic stage 16, RNA in situ) PMID:23010511; (embryonic stage 17, RNA in situ) PMID:23010511
- Jhbp1 (Juvenile hormone binding protein 1): (embryonic stage 13, RNA in situ) PMID:15501232; (embryonic stage 16, RNA in situ) PMID:15501232; 2 more
- jing (jing): (embryonic stage 16, in situ reporter) PMID:21061019; (embryonic stage 16, RNA in situ) PMID:15501232; 5 more
- kermit (kermit): (embryonic stage 14, RNA in situ) PMID:15501232; (embryonic stage 15, RNA in situ) PMID:15501232; 4 more
- kis (kismet): (wandering third instar larval stage, in situ reporter)
- l(1)sc (lethal of scute): (embryonic stage 12, immunohistochemistry) PMID:21558367; (embryonic stage 10, immunohistochemistry) PMID:21558367; 1 more
- link (link): (embryonic stage 13, RNA in situ) PMID:15501232; (embryonic stage 15, RNA in situ) PMID:15501232; 2 more
- Mdr65 (Multi drug resistance 65): (embryonic stage 15, RNA in situ) PMID:15501232; (embryonic stage 14, RNA in situ) PMID:15501232; 2 more
- mfas (midline fasciclin): (embryonic stage 16, RNA in situ) PMID:15501232; (embryonic stage 14, RNA in situ) PMID:15501232; 2 more
- Mmp2 (Matrix metalloproteinase 2): (embryonic stage 15, immunohistochemistry) PMID:18045838
- nemy (no extended memory): (embryonic stage 16, microarray) PMID:15501232; (embryonic stage 15, microarray) PMID:15501232; 3 more
- NetA (Netrin-A): (embryonic stage 14, RNA in situ) PMID:8780645; (embryonic stage 14, RNA in situ) PMID:15501232; 15 more
- NetB (Netrin-B): (embryonic stage 16, RNA in situ) PMID:15501232; (embryonic stage 17, northern) PMID:8780646; 11 more
- Nrx-IV (Neurexin IV): (embryonic stage 15, immunohistochemistry) PMID:16682215
- NT1 (Neurotrophin 1): (embryonic stage 15, RNA in situ) PMID:15501232; (embryonic stage 11, RNA in situ) PMID:16631157; 4 more
- Oatp26F (Organic anion transporting polypeptide 26F): (embryonic stage 16, RNA in situ) PMID:15501232; (embryonic stage 14, RNA in situ) PMID:15501232; 2 more
- odd (odd skipped): (embryonic stage 11, immunohistochemistry) PMID:10960790; (embryonic stage 9, immunohistochemistry) PMID:10960790
- Picot (picot): (embryonic stage 16, RNA in situ) PMID:18255354; (embryonic stage 17, RNA in situ) PMID:18255354
- pnt (pointed): (embryonic stage 12, RNA in situ) PMID:8244007; (embryonic stage 13, RNA in situ) PMID:8244007; 2 more
- Pura (Puratrophin-1-like): (embryonic stage 16, RNA in situ) PMID:15501232; (embryonic stage 12, RNA in situ) PMID:21350018; 3 more
- Pvr (PDGF- and VEGF-receptor related): (embryonic stage 16, immunohistochemistry) PMID:12810602; (embryonic stage 17, immunohistochemistry) PMID:15056618; 3 more
- rau (rau): (embryonic stage 13, RNA in situ) PMID:15501232; (embryonic stage 14, RNA in situ) PMID:15501232; 2 more
- ringer (ringmaker): (embryonic stage 17, immunohistochemistry) PMID:27422099; (embryonic stage 16, immunohistochemistry) PMID:27422099
- Rip11 (Rab11 interacting protein): (embryonic stage 15, RNA in situ) PMID:15501232; (embryonic stage 13, RNA in situ) PMID:15501232; 2 more
- run (runt): (embryonic stage 11, immunohistochemistry) PMID:16631157; (embryonic stage 17, immunohistochemistry) PMID:16631157; 2 more
- S (Star): (embryonic stage, RNA in situ) PMID:7924981
- shep (alan shepard): (embryonic stage 15, immunohistochemistry) PMID:26271810; (embryonic stage 13, RNA in situ) PMID:15501232; 5 more
- sim (single-minded): (embryonic stage 13, immunohistochemistry) PMID:16631157; (embryonic stage 16, in situ reporter) PMID:28306125; 7 more
- sli (slit): (embryonic stage 9, in situ reporter) PMID:7821222; (embryonic stage, in situ reporter) PMID:8892230; 24 more
- sna (snail): (embryonic stage 13, RNA in situ) PMID:16631157; (embryonic stage 13, RNA in situ) PMID:15501232; 5 more
- Sox21b (Sox21b): (embryonic stage 16, in situ reporter) PMID:23063363
- SoxN (SoxNeuro): (embryonic stage 17, RNA in situ) PMID:16631157; (embryonic stage 11, RNA in situ) PMID:16631157; 1 more
- spen (split ends): (embryonic stage 13, immunohistochemistry) PMID:10959845
- stg (string): (embryonic stage 13, RNA in situ) PMID:15501232; (embryonic stage 16, RNA in situ) PMID:15501232; 2 more
- Stim (Stromal interaction molecule): (embryonic stage 15, immunohistochemistry) PMID:18950512
- sty (sprouty): (embryonic stage 14, RNA in situ) PMID:9458049; (embryonic stage, in situ reporter) PMID:11832242; 1 more
- tim (timeless): (embryonic stage 16, immunohistochemistry) PMID:20558325
- tkv (thickveins): (embryonic stage 14, RNA in situ) PMID:15501232; (embryonic stage 13, RNA in situ) PMID:15501232; 2 more
- Tl (Toll): (late embryonic stage, in situ reporter) PMID:7821222
- Torsin (torsin): (third instar larval stage, immunohistochemistry) PMID:16967506
- Tre1 (Trapped in endoderm 1): (embryonic stage 13, RNA in situ) PMID:14691551; (embryonic stage 13, RNA in situ) PMID:15501232; 3 more
- Trf2 (TATA box binding protein-related factor 2): (embryonic stage 14, RNA in situ) PMID:15501232; (embryonic stage 13, RNA in situ) PMID:15501232; 2 more
- trol (terribly reduced optic lobes): (embryonic stage 15, RNA in situ) PMID:12203732
- tsl (torso-like): (embryonic stage 14, RNA in situ) PMID:15501232; (embryonic stage 16, RNA in situ) PMID:15501232; 2 more
- Vav (Vav guanine nucleotide exchange factor): (embryonic stage 15, RNA in situ) PMID:20147552
- vir-1 (virus-induced RNA 1): (embryonic stage 16, RNA in situ) PMID:15501232; (embryonic stage 13, RNA in situ) PMID:15501232; 2 more
- vvl (ventral veins lacking): (embryonic stage 13, immunohistochemistry) PMID:7828848; (embryonic stage 12, immunohistochemistry) PMID:7828848; 11 more
- wrapper (wrapper): (third instar larval stage, in situ reporter) PMID:28602954; (dorsal closure stage, RNA in situ) PMID:9856456; 32 more
- zld (zelda): (embryonic stage 15, RNA in situ) PMID:22537497; (dorsal closure stage, RNA in situ) PMID:22537497; 5 more

Further genes annotated to more specific terms (65):
Lpin jus rho Ptp4E nebu dbo DIP-alpha CG5149 fkh Mnt CG15236 AhcyL1 knrl NimC4 hebe sc pod1 mab-21 Gabat TP53INP Got1 wor Kr-h1 CG11426 sog
gb CG32354 Stam CG4829 CG30116 Octbeta1R CG45075 scb GlcAT-P CASK Cpr78Cb nvy CG13248 Mmp1 CenB1A Tsp2A CG15117 CG6044 Sulf1 zfh1 CG18417 nerfin-1 CG6225 slp2 Mes2
CG10359 Gdi MFS3 slim HGTX CG11902 mas DIP-gamma Pvf3 Tsp42Ee gcm Hsp27 wry lov CG6126
